Organism: Homo sapiens
Source: Human Phenotype Ontology gene annotations

Genes with this phenotype in their diseases (1):
- ATP7B (ATPase copper transporting beta): Wilson disease (OMIM:277900, 1/1)

Phenotype: Elevated circulating copper concentration
The concentration of copper cation in the blood circulation is above the upper limit of normal. This term refers to the total copper concentration.
Identifier: HP:0032254
Synonyms: Elevated copper cation concentration; Elevated copper cation level; Elevated copper cation level in blood; Elevated serum copper; Hypercupremia; Increased circulating copper concentration
Parent terms: is a Abnormal circulating copper concentration
